GO term: regulation of macrophage differentiation
Species: Rattus norvegicus
Database: Gene Ontology annotations
Description: Any process that modulates the frequency, rate or extent of macrophage differentiation.
Identifier: GO:0045649
Parent terms: is a regulation of myeloid leukocyte differentiation
Regulates: regulates macrophage differentiation
Child terms with annotated genes: regulation of microglia differentiation (1); negative regulation of macrophage differentiation (8); positive regulation of macrophage differentiation (18)
Aspect: biological process
Evidence codes: ISO sequence orthology

Genes annotated directly (1):
- Qki (QKI, KH domain containing RNA binding): involved in, ISO

Further genes annotated to more specific terms (25):
Csf2, Casp8, Hcls1, Calca, Csf1, Il34, Ripk1, Thoc5, Prkca, C1qc, Pf4, Taok3, Ptpn2, Tgfb1, Fadd, Id2, Lif, Adipoq, Hsf1, Gata2, Trib1, Ror2, Mir145, Zbtb46, Rb1
